Compound: GNF-PF-3542
Species: Homo sapiens
Database: DGIdb

Targets (5):
- APEX1 (apurinic/apyrimidinic endodeoxyribonuclease 1): DTC
- ACP1 (acid phosphatase 1): DTC
- CTDSP1 (CTD small phosphatase 1): DTC
- PTPN22 (protein tyrosine phosphatase non-receptor type 22): DTC
- POLB (DNA polymerase beta): DTC
